# autosomal dominant progressive external ophthalmoplegia with mitochondrial DNA deletions 4

Organism: Drosophila melanogaster
Source: Alliance of Genome Resources disease annotations
Evidence codes: IEA electronic annotation

A chronic progressive external ophthalmoplegia that has material basis in heterozygous mutation in the POLG2 gene on chromosome 17q23.3.

Associated genes (2):
- PolG2 (DNA polymerase gamma subunit 2): implicated, CEA (PolG2<2>|PolG2<1>) PMID:11917141; CEA (PolG2<2>) PMID:11917141; CEA (PolG2<1>|Df(2L)b80c1) PMID:11917141; 1 more | implicated via orthology, IEA based on POLG2 (Hsa)
- PolG1 (DNA polymerase gamma subunit 1): implicated, CEA (Df(2L)b80c1|PolG1<2>) PMID:11917141

Shown not to apply (1):
- mtDNA-helicase (mitochondrial DNA helicase): not implicated, CEA (P{UAS-mtDNA-helicase.W441C}unspecified) PMID:22952820

Identifier: DOID:0111525
Synonyms: PEOA4; progressive external ophthalmoplegia, autosomal dominant 4
Parent terms: is a autosomal dominant disease; is a chronic progressive external ophthalmoplegia
